Organism: Saccharomyces cerevisiae S288C
Source: Gene Ontology annotations
Aspect: biological process
Evidence codes: IBA biological aspect of ancestor; IDA direct assay; IEA electronic annotation; IMP mutant phenotype

Genes annotated directly (2):
- KIP2 (Kip2p): involved in, IDA PMID:26576948; IDA PMID:37093124; IMP PMID:37093124
- STU2 (Stu2p): involved in, IDA PMID:25172511; IEA; IBA

Further genes annotated to more specific terms (9):
KIP3, VIK1, SPC98, BIK1, BIM1, SPC97, TUB4, IRC15, SPC72

GO term: microtubule polymerization
The addition of tubulin heterodimers to one or both ends of a microtubule.
Identifier: GO:0046785
Synonyms: microtubule assembly
Parent terms: is a microtubule polymerization or depolymerization; is a protein polymerization; is a supramolecular fiber organization
Child terms with annotated genes: microtubule nucleation (10)
